Organism: Homo sapiens
Source: miEAA, NPInter mature

microRNAs (87):
- hsa-miR-874-3p
- hsa-miR-4295
- hsa-miR-1224-3p
- hsa-miR-1306-3p
- hsa-miR-300
- hsa-miR-3666
- hsa-miR-302d-3p
- hsa-miR-582-3p
- hsa-miR-409-5p
- hsa-miR-92b-3p
- hsa-miR-3139
- hsa-miR-708-3p
- hsa-miR-328-3p
- hsa-miR-301b-3p
- hsa-miR-199b-5p
- hsa-miR-130b-3p
- hsa-miR-125a-3p
- hsa-miR-103a-2-5p
- hsa-miR-501-3p
- hsa-miR-362-5p
- hsa-miR-410-3p
- hsa-miR-6866-3p
- hsa-miR-449a
- hsa-miR-331-3p
- hsa-miR-92a-1-5p
- hsa-miR-34a-3p
- hsa-miR-363-5p
- hsa-miR-361-3p
- hsa-miR-188-3p
- hsa-miR-184
- hsa-miR-302a-3p
- hsa-miR-539-3p
- hsa-miR-193b-3p
- hsa-miR-125b-5p
- hsa-miR-339-5p
- hsa-miR-425-5p
- hsa-miR-330-3p
- hsa-miR-18b-5p
- hsa-miR-433-3p
- hsa-miR-6835-3p
- hsa-miR-503-3p
- hsa-miR-1251-5p
- hsa-miR-3681-3p
- hsa-miR-135b-5p
- hsa-miR-381-3p
- hsa-miR-615-3p
- hsa-miR-182-3p
- hsa-miR-149-3p
- hsa-miR-384
- hsa-miR-1271-3p
- hsa-miR-551b-5p
- hsa-miR-25-3p
- hsa-miR-486-3p
- hsa-miR-28-3p
- hsa-miR-454-3p
- hsa-miR-18a-3p
- hsa-miR-500b-5p
- hsa-miR-302b-3p
- hsa-miR-134-5p
- hsa-miR-424-5p
- hsa-miR-372-3p
- hsa-miR-195-3p
- hsa-miR-342-3p
- hsa-miR-335-3p
- hsa-miR-216a-3p
- hsa-miR-551a
- hsa-miR-497-3p
- hsa-miR-16-1-3p
- hsa-miR-217-5p
- hsa-miR-532-3p
- hsa-miR-29b-2-5p
- hsa-miR-34c-5p
- hsa-miR-96-5p
- hsa-miR-382-5p
- hsa-miR-4319
- hsa-miR-130a-3p
- hsa-miR-152-3p
- hsa-miR-29a-5p
- hsa-miR-449b-3p
- hsa-miR-744-3p
- hsa-miR-367-3p
- hsa-miR-373-3p
- hsa-miR-301a-3p
- hsa-miR-15b-5p
- hsa-miR-542-3p
- hsa-miR-502-5p
- hsa-miR-520f-3p

microRNA set: LOC728613
